Organism: Homo sapiens
Source: CellMarker 2.0
Tissue: Brain
Condition: normal

Marker genes (3):
- ANKRD34B (ankyrin repeat domain 34B): experiment (PMID 32127543)
- LRATD2 (LRAT domain containing 2): reported as FAM84B; experiment (PMID 32127543)
- POU3F1 (POU class 3 homeobox 1): experiment (PMID 32127543)

Cell type: Extratelencephalic(ET) cell, Brain
Papers: Transcriptomic evidence that von Economo neurons are regionally specialized extratelencephalic-projecting excitatory neurons. Nature communications 2020 (PMID 32127543)
